Organism: Homo sapiens
Source: Harmonizome dataset GO Biological Process Annotations
Set type: biological process
Association: gene-biological process associations from curated gene annotations
Measurement: association by literature curation

Genes (20):
PNPLA2, AADAC, CPT1A, PPARA, FABP1, PRKCE, IRS2, PLIN5, ABHD5, APOA2, APOC2, APOA1, TWIST1, ABCD2, PRKCD, ANGPTL3, IRS1, IL1B, AKT2, APOA5

Set: positive regulation of lipid catabolic process
Any process that activates or increases the frequency, rate or extent of the chemical reactions and pathways resulting in the breakdown of lipids. (Gene Ontology, GO_0050996)
Link: http://amigo.geneontology.org/amigo/term/GO:0050996
